Disease: adenosquamous lung carcinoma
Species: Caenorhabditis elegans
Database: Alliance of Genome Resources disease annotations
Description: An adenosquamous carcinoma located in lung that derives from lung tissue composed of at least 10% by volume each of squamous cell carcinoma (SqCC) and adenocarcinoma (AdC) cells.
Identifier: DOID:4829
Parent terms: is a lung cancer; is a adenosquamous carcinoma
Evidence codes: IEA electronic annotation

Associated genes (1):
- let-23 (Receptor tyrosine-protein kinase let-23;receptor protein-tyrosine kinase): implicated via orthology, IEA based on ERBB2 (Hsa)
